# isoquinolines

Organism: Homo sapiens
Source: Harmonizome dataset Phosphosite Textmining Biological Term Annotations
Set type: biological term
Association: protein-biological term associations by occurrence of biological term in abstracts of publications describing phosphosite on protein
Measurement: association by text-mining

A class of organic heteropolycyclic compound consisting of isoquinoline and its substitution derivatives. (Chemical Entities of Biological Interest Ontology, CHEBI_24922)

Genes (69):
- ACACA (acetyl-CoA carboxylase alpha)
- ACACB (acetyl-CoA carboxylase beta)
- ADCY2 (adenylate cyclase 2)
- ADRB2 (adrenoceptor beta 2)
- AKT1 (AKT serine/threonine kinase 1)
- ALOX5 (arachidonate 5-lipoxygenase)
- AQP2 (aquaporin 2)
- AQP5 (aquaporin 5)
- ATP1A1 (ATPase Na+/K+ transporting subunit alpha 1)
- BAD (BCL2 associated agonist of cell death)
- CAMK1D (calcium/calmodulin dependent protein kinase ID)
- CAMK2A (calcium/calmodulin dependent protein kinase II alpha)
- CAMK2B (calcium/calmodulin dependent protein kinase II beta)
- CASK (calcium/calmodulin dependent serine protein kinase)
- CREB1 (cAMP responsive element binding protein 1)
- CRHR1 (corticotropin releasing hormone receptor 1)
- DYNLRB1 (dynein light chain roadblock-type 1)
- EIF4EBP1 (eukaryotic translation initiation factor 4E binding protein 1)
- EZR (ezrin)
- FADD (Fas associated via death domain)
- FLT3 (fms related receptor tyrosine kinase 3)
- FXYD1 (FXYD domain containing ion transport regulator 1)
- GJA1 (gap junction protein alpha 1)
- GRIA1 (glutamate ionotropic receptor AMPA type subunit 1)
- GRM2 (glutamate metabotropic receptor 2)
- GSK3B (glycogen synthase kinase 3 beta)
- H3-3B (H3.3 histone B)
- H3C1 (H3 clustered histone 1)
- HMGN1 (high mobility group nucleosome binding domain 1)
- KCND2 (potassium voltage-gated channel subfamily D member 2)
- KCNJ1 (potassium inwardly rectifying channel subfamily J member 1)
- KDELR1 (KDEL endoplasmic reticulum protein retention receptor 1)
- LCP1 (lymphocyte cytosolic protein 1)
- MAP2K1 (mitogen-activated protein kinase kinase 1)
- MAPK1 (mitogen-activated protein kinase 1)
- MAPK14 (mitogen-activated protein kinase 14)
- MAPK3 (mitogen-activated protein kinase 3)
- MAPKAPK2 (MAPK activated protein kinase 2)
- MC4R (melanocortin 4 receptor)
- MLXIPL (MLX interacting protein like)
- MSN (moesin)
- NDUFS4 (NADH:ubiquinone oxidoreductase subunit S4)
- NOS3 (nitric oxide synthase 3)
- PAH (phenylalanine hydroxylase)
- PLN (phospholamban)
- PPM1B (protein phosphatase, Mg2+/Mn2+ dependent 1B)
- PRKAA1 (protein kinase AMP-activated catalytic subunit alpha 1)
- PSMC5 (proteasome 26S subunit, ATPase 5)
- PTK2B (protein tyrosine kinase 2 beta)
- RAF1 (Raf-1 proto-oncogene, serine/threonine kinase)
- RASGRP2 (RAS guanyl releasing protein 2)
- RDX (radixin)
- RELA (RELA proto-oncogene, NF-kB subunit)
- RGS14 (regulator of G protein signaling 14)
- RHO (rhodopsin)
- RPS6 (ribosomal protein S6)
- RPS6KA1 (ribosomal protein S6 kinase A1)
- RPS6KA4 (ribosomal protein S6 kinase A4)
- RPS6KA5 (ribosomal protein S6 kinase A5)
- RYR2 (ryanodine receptor 2)
- SELP (selectin P)
- SGK1 (serum/glucocorticoid regulated kinase 1)
- SLC18A2 (solute carrier family 18 member A2)
- SLC2A2 (solute carrier family 2 member 2)
- SOX9 (SRY-box transcription factor 9)
- STK11 (serine/threonine kinase 11)
- TBXA2R (thromboxane A2 receptor)
- TRPC6 (transient receptor potential cation channel subfamily C member 6)
- VASP (vasodilator stimulated phosphoprotein)
